Orf virus ORF071 NPH-PPH downregulator
Homo sapiens, Enrichr library Virus-Host PPI P-HIPSTer 2020

Set type: human proteins that interact, or are predicted to interact, with a virus or viral protein
Resource: http://phipster.org/

Genes (80):
- TP53 (tumor protein p53)
- YWHAZ (tyrosine 3-monooxygenase/tryptophan 5-monooxygenase activation protein zeta)
- TUBA1B (tubulin alpha 1b)
- UBC (ubiquitin C)
- CDK2 (cyclin dependent kinase 2)
- NUDT13 (nudix hydrolase 13)
- KIR3DS1 (killer cell immunoglobulin like receptor, three Ig domains and short cytoplasmic tail 1)
- IDI2 (isopentenyl-diphosphate delta isomerase 2)
- VCP (valosin containing protein)
- SFN (stratifin)
- LILRB2 (leukocyte immunoglobulin like receptor B2)
- B2M (beta-2-microglobulin)
- VCAM1 (vascular cell adhesion molecule 1)
- BRCA1 (BRCA1 DNA repair associated)
- UIMC1 (ubiquitin interaction motif containing 1)
- NUDT18 (nudix hydrolase 18)
- NUDT11 (nudix hydrolase 11)
- PFAS (phosphoribosylformylglycinamidine synthase)
- CD8A (CD8 subunit alpha)
- TUBA4A (tubulin alpha 4a)
- EZR (ezrin)
- SUMO1 (small ubiquitin like modifier 1)
- NUDT6 (nudix hydrolase 6)
- ESR1 (estrogen receptor 1)
- MAP3K1 (mitogen-activated protein kinase kinase kinase 1)
- FN1 (fibronectin 1)
- TRAF6 (TNF receptor associated factor 6)
- EP300 (EP300 lysine acetyltransferase)
- DCP2 (decapping mRNA 2)
- BAG3 (BAG cochaperone 3)
- YWHAQ (tyrosine 3-monooxygenase/tryptophan 5-monooxygenase activation protein theta)
- SQSTM1 (sequestosome 1)
- NUDT3 (nudix hydrolase 3)
- SP1 (Sp1 transcription factor)
- GRB2 (growth factor receptor bound protein 2)
- MYH9 (myosin heavy chain 9)
- PSMD4 (proteasome 26S subunit ubiquitin receptor, non-ATPase 4)
- STAT3 (signal transducer and activator of transcription 3)
- HSPA5 (heat shock protein family A (Hsp70) member 5)
- IDI1 (isopentenyl-diphosphate delta isomerase 1)
- HGS (hepatocyte growth factor-regulated tyrosine kinase substrate)
- YWHAH (tyrosine 3-monooxygenase/tryptophan 5-monooxygenase activation protein eta)
- SRC (SRC proto-oncogene, non-receptor tyrosine kinase)
- NCOR2 (nuclear receptor corepressor 2)
- APP (amyloid beta precursor protein)
- YY1 (YY1 transcription factor)
- NUDT21 (nudix hydrolase 21)
- SKP1 (S-phase kinase associated protein 1)
- ATXN3 (ataxin 3)
- BCL6 (BCL6 transcription repressor)
- YWHAE (tyrosine 3-monooxygenase/tryptophan 5-monooxygenase activation protein epsilon)
- ARHGEF4 (Rho guanine nucleotide exchange factor 4)
- TARS1 (threonyl-tRNA synthetase 1)
- CSNK2A1 (casein kinase 2 alpha 1)
- NUDT8 (nudix hydrolase 8)
- VARS1 (valyl-tRNA synthetase 1)
- CUL3 (cullin 3)
- NUDT5 (nudix hydrolase 5)
- TRIM28 (tripartite motif containing 28)
- VHL (von Hippel-Lindau tumor suppressor)
- MSN (moesin)
- SUMO2 (small ubiquitin like modifier 2)
- RAD23B (RAD23 nucleotide excision repair protein B)
- TUBA1A (tubulin alpha 1a)
- NUDT1 (nudix hydrolase 1)
- EGFR (epidermal growth factor receptor)
- NUDT16 (nudix hydrolase 16)
- ISG15 (ISG15 ubiquitin like modifier)
- YWHAB (tyrosine 3-monooxygenase/tryptophan 5-monooxygenase activation protein beta)
- NPM1 (nucleophosmin 1)
- LILRB1 (leukocyte immunoglobulin like receptor B1)
- STAT1 (signal transducer and activator of transcription 1)
- EPS15 (epidermal growth factor receptor pathway substrate 15)
- YWHAG (tyrosine 3-monooxygenase/tryptophan 5-monooxygenase activation protein gamma)
- UBD (ubiquitin like modifier D)
- ITGA4 (integrin subunit alpha 4)
- NUDT2 (nudix hydrolase 2)
- NUDT12 (nudix hydrolase 12)
- ELAVL1 (ELAV like RNA binding protein 1)
- NUDT4 (nudix hydrolase 4)
